Organism: Homo sapiens
Source: DoRothEA, low-confidence levels D and E
Confidence scale: A (highest, curated) to E (lowest, predicted from motifs or co-expression)

Confidence E, positive mode of regulation (551):
ABITRAM, ACTR6, ADO, ADPRM, AFTPH, AIDA, AK6, ALG2, ALKBH1, AMZ2, ANAPC10, ANAPC16, ANKRD42, ANKRD46, ANKRD49, AP3M2, AP3S1, API5, APTX, ARFIP1, ARL4A, ARL6, ARMC1, ARMC10, ARPC5,
ARV1, ASNSD1, ATF1, ATF2, ATG12, ATG3, ATG4C, ATG5, ATP6V1G1, BAG2, BAG4, BCCIP, BCL10, BET1, BFAR, BIRC2, BLOC1S2, BLOC1S5, BMI1, BOD1, BTBD10, BTN2A1, BUB3, BUD31, C10orf88,
C11orf58, C12orf76, C17orf67, C1D, C1orf50, C1orf52, C2CD3, C2orf42, C2orf76, C3orf38, C8orf76, C9orf40, C9orf85, CACYBP, CAMLG, CAMTA1, CASP7, CBFB, CBX3, CCDC126, CCDC90B, CCT4, CDC26, CDC37L1, CDC73,
CDK7, CEP135, CEP162, CEP20, CEP44, CEP57L1, CETN3, CFAP298, CFAP36, CFDP1, CGAS, CGGBP1, CHIC2, CHMP5, CHORDC1, CIAO2A, CIBAR1, CISD1, CKS2, CLDN12, CLDND1, CMAS, CMC1, CMPK1, CNIH4,
CNOT10, CNOT4, CNOT7, CNRIP1, COA6, COMMD10, COMMD6, COMMD8, COPS2, COPS5, COX17, COX7A2L, CRCP, CREB1, CRIPT, CRLF3, CRLS1, CSNK1G3, CWC15, CWC22, CYB5B, DCUN1D5, DDX50, DENR, DESI2,
DNAAF2, DNAJA1, DNAJB1, DNAJC1, DPM1, DPY30, DRAM2, DSCC1, DUSP11, DUSP12, DUT, E2F5, EED, EEF1AKMT2, EEF1E1, EIF1B, EIF3H, EIF4A2, EIF5A2, ELAVL1, ERCC8, ERGIC2, ERI1, ERLIN1, ERP44,
ETFRF1, EXOC5, EXOSC1, EXOSC3, EXT2, FAM114A2, FAM133B, FAM184A, FAM216A, FAM220A, FAM234B, FAM3C, FANCL, FBXO5, FBXO8, FGFR1OP2, FKBP3, FNTA, FSAF1, FXR1, GABARAPL2, GALK2, GATC, GEMIN2, GEMIN6,
GGPS1, GIN1, GKAP1, GLRX2, GLT8D1, GMNN, GNPAT, GOLGA7, GON7, GPBP1, GTF2A2, GTF2E2, GTF2F2, GTF3A, GTPBP8, H2BC21, H3-3A, HDAC2, HERC4, HIKESHI, HINFP, HNRNPC, HNRNPD, HP1BP3, HSBP1,
HSP90AA1, HSP90AB1, HSPA1B, HSPH1, HTRA2, IER3IP1, IFT20, IFT46, IFTAP, IKBIP, IMMP1L, IMPA1, INTS12, INTS13, INTS6, IPO11, ITGAE, JKAMP, KARS1, KATNBL1, KBTBD2, KCMF1, KCTD6, KIF27, KIN,
KRABD4, LAMTOR3, LARP4, LEPROTL1, LIN7C, LIPT1, LLPH, LNPEP, LRR1, LSM1, LSM6, LTAP1, LYRM1, LYSMD2, LZTFL1, MAP3K7, MAT2B, MAX, MCEE, MEAF6, MED10, MED17, MED21, MED28, MED30,
MED31, MED4, MED7, METTL18, METTL4, METTL5, METTL9, MFF, MICOS10, MINPP1, MIS12, MITD1, MKKS, MNAT1, MORC3, MORF4L1, MOSMO, MOSPD1, MPC2, MPLKIP, MRPL18, MRPL30, MRPL33, MRPL50, MRPS30,
MRPS31, MRPS5, MRPS6, MSANTD2, MT-ND5, MT-ND6, MTAP, MTERF1, MTERF3, MTFR1, MTIF3, MTMR2, MTO1, MTRF1L, MTX2, MYNN, MZT1, NARS2, NCK1, NDUFAF4, NDUFB5, NECAP2, NF1, NFE2L2, NKAP,
NKRF, NMD3, NME5, NME7, NMI, NOL8, NR2C2AP, NSMCE2, NT5C3A, NTAQ1, NUDCD1, NUDT3, NUDT9, NUP35, NUS1, OBI1, OMA1, OSTC, OTUD4, PACC1, PAFAH1B2, PAPOLA, PAPOLG, PARP16, PCGF1,
PCID2, PCNP, PDCD10, PDCD2, PDCD7, PDE6D, PDRG1, PEX13, PEX2, PFDN4, PGRMC2, PHAX, PHF11, PHF14, PHF5A, PIBF1, PINX1, PLEKHA3, PNRC2, POGLUT2, POLB, POLG2, POLR1D, POLR2H, PPID,
PPIL4, PPP1CC, PPP1R11, PPP2R3C, PPP2R5A, PPP3CB, PPP3R1, PRKRA, PRPF18, PRPSAP2, PSMA2, PSMG2, PTGES3, PURB, PWWP2A, RAB28, RAB4A, RALA, RANBP9, RAP1B, RBM12B, RBM18, RBM27, RBM48, RBM7,
RBMX2, RCHY1, RCN2, RESF1, RFK, RIDA, RLIG1, RNF2, RNF34, RP9, RPE, RPF1, RPF2, RPL17, RPL24, RPL5, RPP30, RPP38, RPS27L, RPS3A, RPS6KB1, RPTOR, RRAS2, RRP8, RWDD4,
RXYLT1, SACM1L, SCFD1, SCOC, SEMA4F, SERP1, SF3B6, SFT2D1, SKP1, SLC25A17, SLC2A12, SLC35G2, SMC6, SMIM13, SMIM15, SMN1, SMNDC1, SNAPC1, SNRNP27, SNRNP48, SNX16, SNX6, SP3, SPATS2, SPCS2,
SPINDOC, SPOP, SPOPL, SRP14, SRSF1, SRSF3, SS18L2, ST7L, STARD3NL, STK3, STX6, STXBP4, STXBP6, STYXL1, SUB1, SUGT1, SUMO1, SUMO2, SUPT20H, SVIP, SWT1, TAF12, TAF1A, TAF5, TAF7,
TANK, TBC1D23, TCAIM, TCP10L, TENT4B, TEX10, TEX30, TFG, TGDS, THAP1, THAP2, THOC7, TIAL1, TIMM9, TIPRL, TM2D2, TMA16, TMEM126A, TMEM126B, TMEM170A, TMEM183A, TMEM216, TMEM242, TMEM243, TMEM60,
TMEM68, TMEM81, TMOD3, TMX2, TOR1AIP2, TPRA1, TRIM27, TRIM69, TRNT1, TSLIG2, TSLP, TTC14, TTC33, TTC5, TTC9C, TTI2, TTLL5, TUBE1, TUSC3, TXNL1, UBA3, UBE2A, UBE2B, UBE2D1, UBE2D2,
UBE2D3, UBE2E1, UBE2Q1, UBE2V2, UBE2W, UBE3D, UBTD2, UHMK1, UIMC1, UNC50, UPF3B, USP39, UTP6, UXS1, VBP1, VMA12, VMA21, VPS37A, VPS50, VPS72, WDR89, YAF2, ZBED11, ZC3H15, ZCCHC10,
ZCCHC7, ZCCHC9, ZFAND4, ZFP1, ZNF143, ZNF146, ZNF184, ZNF22, ZNF227, ZNF248, ZNF260, ZNF286A, ZNF32, ZNF354A, ZNF420, ZNF473, ZNF595, ZNF630, ZNF638, ZNF761, ZNF799, ZNF816, ZNRF2, ZRANB2, ZSCAN26,
ZW10

Transcription factor: TBPL1 (TATA-box binding protein like 1)
